prenylated protein catabolic process
Macaca mulatta, Gene Ontology annotations

The chemical reactions and pathways resulting in the breakdown of prenylated proteins.

Identifier: GO:0030327
Synonyms: prenylated protein breakdown; prenylated protein catabolism; prenylated protein degradation
Parent terms: is a modification-dependent protein catabolic process
Aspect: biological process
Evidence codes: IBA biological aspect of ancestor; IEA electronic annotation

Genes annotated directly (2):
- PCYOX1 (prenylcysteine oxidase 1): involved in, IBA; IEA
- PCYOX1L (prenylcysteine oxidase 1 like): involved in, IBA
